Organism: Mus musculus
Source: Alliance of Genome Resources disease annotations
Evidence codes: IEA electronic annotation

Associated genes (1):
- Adgrv1 (adhesion G protein-coupled receptor V1): implicated via orthology, IEA based on ADGRV1 (Hsa)

Disease: familial febrile seizures 4
A familial febrile seizures that has material basis in heterozygous mutation the ADGRV1 gene on chromosome 5q14.3.
Identifier: DOID:0111305
Synonyms: familial febrile convulsions 4; FEB4
Parent terms: is a familial febrile seizures
